# striated muscle myosin thick filament

Organism: Drosophila melanogaster
Source: Gene Ontology annotations
Aspect: cellular component
Evidence codes: HDA high-throughput direct assay; IDA direct assay

Bipolar filaments formed of polymers of a muscle-specific myosin II isoform, found in the middle of sarcomeres in myofibrils.

Genes annotated directly (5):
- fln (flightin): located in, IDA PMID:11134077; HDA PMID:26896675; IDA PMID:7826316
- Mf (Myofilin): located in, HDA PMID:26896675
- Mhc (Myosin heavy chain): located in, HDA PMID:26896675
- Prm (Paramyosin): located in, HDA PMID:26896675
- sls (sallimus): located in, IDA PMID:17316686

Identifier: GO:0005863
Parent terms: is a myosin filament; is a myofilament; part of sarcomere
